Pathway: O-linked glycan biosynthetic pathway
Species: Rattus norvegicus
Database: Rat Genome Database Pathway Ontology annotations
Description: Those metabolic reactions involved in the synthesis of O-linked glycans. Sugars are serially added to a fully synthesized polypeptide chain. The initial step involves the transfer of N-acetylgalactosamine to the carboxy group of a serine or threonine. The location of the residue appears to be dictated by structure rather than amino acid signature.
Identifier: PW:0000194
Parent terms: is a glycan metabolic pathway
Evidence codes: IEA electronic annotation

Genes annotated directly: IEA from KEGG (62):
- B3gnt6 (UDP-GlcNAc:betaGal beta-1,3-N-acetylglucosaminyltransferase 6)
- B4galt1 (beta-1,4-galactosyltransferase 1)
- B4galt2 (beta-1,4-galactosyltransferase 2)
- B4galt3 (beta-1,4-galactosyltransferase 3)
- B4galt5 (beta-1,4-galactosyltransferase 5)
- C1galt1 (core 1 synthase, glycoprotein-N-acetylgalactosamine 3-beta-galactosyltransferase, 1)
- C1galt1c1 (C1GALT1-specific chaperone 1)
- Chst10 (carbohydrate sulfotransferase 10)
- Colgalt1 (collagen beta(1-O)galactosyltransferase 1)
- Colgalt2 (collagen beta(1-O)galactosyltransferase 2)
- Fut4 (fucosyltransferase 4)
- Fut7 (fucosyltransferase 7)
- Fut9 (fucosyltransferase 9)
- Galnt1 (polypeptide N-acetylgalactosaminyltransferase 1)
- Galnt10 (polypeptide N-acetylgalactosaminyltransferase 10)
- Galnt11 (polypeptide N-acetylgalactosaminyltransferase 11)
- Galnt12 (polypeptide N-acetylgalactosaminyltransferase 12)
- Galnt13 (polypeptide N-acetylgalactosaminyltransferase 13)
- Galnt14 (polypeptide N-acetylgalactosaminyltransferase 14)
- Galnt16 (polypeptide N-acetylgalactosaminyltransferase 16)
- Galnt17 (polypeptide N-acetylgalactosaminyltransferase 17)
- Galnt18 (polypeptide N-acetylgalactosaminyltransferase 18)
- Galnt2 (polypeptide N-acetylgalactosaminyltransferase 2)
- Galnt3 (polypeptide N-acetylgalactosaminyltransferase 3)
- Galnt4 (polypeptide N-acetylgalactosaminyltransferase 4)
- Galnt5 (polypeptide N-acetylgalactosaminyltransferase 5)
- Galnt6 (polypeptide N-acetylgalactosaminyltransferase 6)
- Galnt7 (polypeptide N-acetylgalactosaminyltransferase 7)
- Galntl5 (polypeptide N-acetylgalactosaminyltransferase-like 5)
- Galntl6 (polypeptide N-acetylgalactosaminyltransferase-like 6)
- Gcnt1 (glucosaminyl (N-acetyl) transferase 1)
- Gcnt3 (glucosaminyl (N-acetyl) transferase 3, mucin type)
- Lfng (LFNG O-fucosylpeptide 3-beta-N-acetylglucosaminyltransferase)
- Mfng (MFNG O-fucosylpeptide 3-beta-N-acetylglucosaminyltransferase)
- Mgat5b (alpha-1,6-mannosylglycoprotein 6-beta-N-acetylglucosaminyltransferase B)
- Ogt (O-linked N-acetylglucosamine (GlcNAc) transferase)
- Plod3 (procollagen-lysine, 2-oxoglutarate 5-dioxygenase 3)
- Pofut1 (protein O-fucosyltransferase 1)
- Pofut2 (protein O-fucosyltransferase 2)
- Pomgnt1 (protein O-linked mannose N-acetylglucosaminyltransferase 1 (beta 1,2-))
- Pomt1 (protein-O-mannosyltransferase 1)
- Pomt2 (protein-O-mannosyltransferase 2)
- Rfng (RFNG O-fucosylpeptide 3-beta-N-acetylglucosaminyltransferase)
- St3gal1 (ST3 beta-galactoside alpha-2,3-sialyltransferase 1)
- St3gal2 (ST3 beta-galactoside alpha-2,3-sialyltransferase 2)
- St3gal3 (ST3 beta-galactoside alpha-2,3-sialyltransferase 3)
- St6gal1 (ST6 beta-galactoside alpha-2,6-sialyltransferase 1)
- St6gal2 (ST6 beta-galactoside alpha-2,6-sialyltransferase 2)
- St6galnac1 (ST6 N-acetylgalactosaminide alpha-2,6-sialyltransferase 1)
- Ugt1a1 (UDP glucuronosyltransferase family 1 member A1)
- Ugt1a2 (UDP glucuronosyltransferase 1 family, polypeptide A2)
- Ugt1a3 (UDP glycosyltransferase 1 family, polypeptide A3)
- Ugt1a5 (UDP glucuronosyltransferase family 1 member A5)
- Ugt1a6a (UDP glucuronosyltransferase family 1 member A6a)
- Ugt1a7c (UDP glucuronosyltransferase 1 family, polypeptide A7C)
- Ugt1a8 (UDP glucuronosyltransferase family 1 member A8)
- Ugt1a9 (UDP glucuronosyltransferase family 1 member A9)
- Ugt2a1 (UDP glucuronosyltransferase family 2 member A1)
- Ugt2a3 (UDP glucuronosyltransferase family 2 member A3)
- Ugt2b (UDP glycosyltransferase 2 family, polypeptide B)
- Ugt2b1 (UDP glucuronosyltransferase 2 family, polypeptide B1)
- Ugt2b37 (UDP-glucuronosyltransferase 2 family, member 37)
